Intrinsic asthma
Homo sapiens, Enrichr library DisGeNET

Set type: genes associated with a disease
Resource: https://www.disgenet.org

Genes (19):
ALCAM BIRC5 CD200 CSF2 CSF2RA CYP2J2 GRIK2 HLA-DRB1 IFNA1 IFNA13 IFNG IL10 IL13 IL3 IL4 IL4R IL5 RBM45 TBX21
